Organism: Homo sapiens
Source: ChEA3 tissue library, prostate
Content: genes co-expressed with the factor in samples of this tissue

Co-expressed genes (300):
TSKS DEFB124 PSD RHOXF1 FABP4 CIDEA CES5A SEL1L2 CTD-2587H24.4 BIRC7 RP11-578F21.6 XPNPEP2 CTD-2026G22.1 LGALS12 SLC5A7 PPP1R14A SLC39A12 AC002985.3 HAS1 SNCG RP3-369A17.6 CTD-2528L19.4 EGFL6 CHURC1-FNTB CASR
RP5-874C20.8 IL13 BTBD16 KRT83 SLN CEACAM21 FXYD6-FXYD2 VIP COX7A1 NT5C3AP1 SPINK4 S100A6 SNX31 CES1P1 TBX20 ANGPTL5 GSTM1 AURKC HCST MROH2A RIT2 SYN1 WDR49 TH BCO1
GLT1D1 RP11-244E17.1 TNNI2 MAMSTR ARPC4-TTLL3 SLC13A2 INMT-MINDY4 AOC4P ZIM2 PTGS1 ART5 DYNC1I1 VASP NR1H4 REM1 TNNT3 IGLV8-61 GFRA3 ATP13A4 TULP2 CH17-224D4.2 HSPA12B PKD2L1 CCDC178 RARRES2
SHD PIWIL4 PLAAT5 NYAP1 EVPLL PSME1 PPP1R36 CRB2 RSPO2 WASHC3 GAP43 GAL3ST1 TSNAXIP1 GNA14 CSNK1A1P1 ZNF833P CD81 SLC6A12 KCNIP1 MYO18B NPAS1 P2RX6 CLU AC008074.1 SEZ6L
IL34 RASGEF1C TNNT2 TOR1AIP1 CTC-260E6.2 SKAP1 PKIG BATF RTN2 GEM SH3GL1P3 ZFYVE21 HS3ST6 LGI4 TYROBP THPO RNF130 TAC1 CCDC69 TBX4 RBP1 MYOZ1 IFFO1 MYL6 CPNE6
NCAPH2 COLEC10 ADGRB3 ZHX1-C8orf76 ADCY8 ARHGEF25 AC084219.2 ZNF846 EBF3 ALG1L1P FHL1 CATSPER3 PMF1-BGLAP GRIN3B DNAAF11 HPD NSMCE1 AC002310.11 RAP1A PDK2 CTSF CD19 STX4 TDRD3 SLC30A8
HEPH PTPRN SLC2A8 ODAD4 PKHD1L1 SYS1-DBNDD2 NSMCE4A SLC8A3 CCDC61 DYRK4 KIF25 DRC10 ALKAL2 STMN2 EIF1 SMIM26 KCNJ12 PMM1 DPEP2 FKBP7 ZNF222 RAB23 HOXB8 BIVM-ERCC5 SCG5
TRPA1 PRMT2 ABI3 DNAAF19 SPAG7 RAB3IL1 CYYR1 SLC26A10P GFRA2 PTPN5 ZFP2 PRPH LRRC23 MFGE8 GPR34 HLA-DRB1 IL11RA PRIMPOL TMEM255A RUNDC3B GALNT15 ZNF34 TCEA2 EGFL7 TMEM176B
PDE1A KAT5 THYN1 CES1 OCEL1 FAM149A DBH MTMR14 LOC102724594 TAS2R14 FOLR2 WDR25 ATOX1 ASGR2 RNF122 TMEM219 ZDHHC1 COX7A2 TMEM132C NIPSNAP3B RIBC1 DES LCA5 TLE5 C7
PDCD1 CYP7B1 COL4A6 ZNF454 CUTC HPGDS FXYD6 TBC1D10A AMPH RBM34 TRA2A CCDC102A KCND1 PPP1R3F SLC35F1 MCOLN1 CDO1 TRIM63 KCNN1 GSTM4 PIP4P2 CCM2L TREM2 LY86 HYI
CHRDL2 KLHL13 BFSP1 CFAP36 CCDC198 ANKRD31 REEP2 GALNT8 EIF2D CCNI2 DHRS12 SRPK3 SLC25A12 MSANTD3-TMEFF1 TMEM258 CCDC9 ARMCX1 HCFC1R1 MARK4 PLIN1 HTRA1 PPP1R12C FBXL5 PTPRA C3
RP11-343C2.11 ZCWPW1 RP11-793H13.10 U2AF1L4 LARP7 PARP16 OPTN DYM KAT8 HELQ ZNF143 RPL28 CHCHD6 MTCL3 SAAL1 MTA3 DCTN2 ING4 PFN4 ZNF202 GPX4 NCR1 TMEM59 PRSS50 NHEJ1

Transcription factor: HAND1 (heart and neural crest derivatives expressed 1)
